NFATC3 (mouse)
Mus musculus, Enrichr library TRANSFAC and JASPAR PWMs

Set type: genes with a predicted binding motif of a transcription factor near the promoter
Resource: http://jaspar.genereg.net/html/DOWNLOAD/

Genes (1800):
Or51v14, Cdc6, Or5p68, Vezt, Zfp623, Vmn1r51, Mtcl3, Vmn2r71, Lrch2, Gpx6, Got1l1, Sf1, Pdcd4, Lrriq1, LOC100009614, Usp6nl, Fat1, Vmn1r4, Nsf, Ccr3, Flrt3, P3h2, 4930571K23Rik, Or8k16, Trit1,
Hesx1, Kbtbd7, Col6a2, D3Ertd751e, Utrn, Mesd, Anp32e, Large2, Ugt3a1, Mtif2, Ifnab, Or4k42, Arhgef19, Pbld1, Timd2, Hs3st1, Hdx, Vegfd, Cers2, RBMY1A1, a, Pcdha3, Ahsa2, Spopfm2, Suv39h1,
Sned1, Chchd7, Pkhd1, Or5b119, Mab21l2, Ctag2, Rdh16, Tgfbrap1, Ndufv2, Nlgn3, Snhg11, Chil3, Lrrc42, Mtdh, Afg3l2, Runx1t1, Esp34, BC048502, Ugt2b36, Arb2a, Or8b35, Snx21, Ubap1l, Snap23, Ugt2a1,
Taf12, Pbdc1, Col10a1, Ube2h, Mapkap1, Or10u4, Cfap144, Idi2, Cadps, Fcrl1, 1700008P02Rik, Prh1, Gm14525, Slc9b1, Cmtr1, Trim40, Them5, Porcn, Casp12, Sync, Or5p5, Or5b94, Slc25a37, Vmn1r233, Snrpf,
Rdh14, Usp17ld, Il12b, Tex13b, Oas1f, Kansl1l, Rfwd3, Cylc2, Arhgap20, Slco6d1, Fcgr3, Irf2, Brinp2, Csf3r, Palb2, Acvr1c, Or1j11, Or4c102, Gnl3l, Iqschfp, Or7g18, Colec12, Gatb, Trim12a, Nol4,
Ptgdr2, Tff2, Nedd8, AI182371, Cd63, Dhps, Cadm3, Tram2, Gm10096, Astn2, Appbp2, Tnnt2, Ugt2a2, Hivep1, Dcaf1, Lats1, Ppp1r3c, Or2at1, Rhox2g, Rab12, Shld1, Spink1, Rps20, Ttll13, Klk1b1,
Gpr19, Atp2a2, Gem, Brca2, Kifc1, Taf1c, Sv2c, Vmn1r238, Klhl15, Dus4l, Cemip, Fam76a, Pcf11, Or5p70, Dmwd, Dab2, Bnip1, Zfp867, Csf1, ODZ1, Asb17, Galnt12, LOC100502953, Or1j17, Ncam1,
Lca5l, Tcfl5, Akip1, Phactr3, Phf21b, Tgm7, Tiam1, Acadvl, Gpalpp1, Pet117, Kera, Tmem167b, Vmn1r6, Serpina7, Fggy, Coq6, Fhit, Asb13, Neil3, Klrb1a, Atrnl1, Garin2, Or51a7, Lamp3, Or52i2,
Tmsb15b2, Ctsm, Or6c5, Ptprr, Reps2, Fbl, Trim30d, Dpp4, Crls1, Cacna1c, Or7h8, Fbxw7, Gm5168, Or6aa1, Nlrp4b, Tmem225, Mia2, Msh5, Mrgprh, Safb2, Mcoln2, Zbtb3, Lrrc74a, Col18a1, Zcchc24,
Rpl24, Slx4ip, Gm9376, Or10al3, Hdgf, Sec61b, Fam228b, Bmp2k, Slc30a8, Dock8, Nr5a2, Prpf38a, Myog, Tiparp, St8sia4, Rtn2, Pxk, Ddc, Syce2, Bmp15, DEAR1, Birc2, Or51k2, Ccdc112, Gm5935,
Ccdc110, Gabra4, Krt72, Lrriq3, Cand1, Sln, Npvf, Or9q1, Or1j20, Acr, Tex26, Samd4, Caap1, Cacnb4, Zfyve26, STXBP3A, Tie1, Or5k15, Sem1, Gm15091, Padi2, Gm5591, Sox9, Mtmr6, Or10ab5,
Ocrl, Dgka, Ppp2r5a, Uqcrh, Pnpla5, Cabcoco1, Prl7d1, Ptrh2, Gng5, Pcsk4, Gm2663, Nlrp4g, Pgd, Ermp1, Eif4h, Or9g8, Rab38, Nkx2-4, Dlk1, Or51a24, Bank1, Cebpd, Tymp, Rtca, Eppin,
Herpud1, Zfp658, Dsg4, Resp18, Or2av9, Prr5l, Or4c105, Ikbip, Atg10, Or52a33, Ssbp3, Dmrtc1a, Treh, Ascl4, Gpr37, Ccr2, Or8b101, Ccng1, Or5p57, Or10q1b, G2e3, Ndst1, Ska2, Fgf14, Slc15a2,
Naa35, Vmn1r3, Klhl12, Tfap2b, Arhgef33, Or11q2, Or5b24, Or6x1, Agap2, Kcnj10, Myh8, BC030307, Aak1, Med9, Zfp697, Esp31, Brd8, Pdpn, AI846148, Odam, Pramel6, Gm1965, Aox2, Hepacam2, Spaca1,
Myg1, Polr2k, Uts2, Socs6, Grm1, Mthfd2l, Neto2, H4c3, Slc12a1, Npb, Serpinb10, Cldn34c1, Trip4, Gja10, Abcd2, Nipal1, Ap1g2, Rasgrf1, Agtr1a, Itfg1, Slc38a11, Or6c213, Cps1, Or4b12, Gnptab,
Vmn1r34, Agps, Or10h28, Or52e15, Ube3c, Prl2c3, Pfn2, Dcun1d2, Zyg11b, Or2y1e, Hsfy2, Exoc3l, Luc7l3, Hoxa5, Kcnmb4, Lctl, Gm2012, Tmem114, Or8b12b, Or10ag57, Ero1a, Foxi3, Vmn1r75, Gdap2, Rnaseh2a,
Mug1, Snrnp70, Guk1, Or56b1b, Oaz3, Ssxb2, Ildr1, Slc6a15, Klra12, Foxc2, Ahr, Pspc1, Cyp2c70, Krt31, Esyt3, Or10ag59, Cnih2, Zmynd8, Eif3c, Defa38, BC046404, Wdfy1, Slc22a17, Wtap, Dusp28,
Ece2, Gpm6b, Fbxw28, Defa29, Pnlip, Sfxn1, Npas3, Gpr6, Snx13, Sap30, Exosc4, Fbxl15, Cd109, Vmn1r43, Sgtb, Rbm27, Bglap3, Dio2, Pnpla8, Pik3ca, Wdr36, Dgke, Tnpo1, Eif2d, Dtna,
H2az2, Klhl9, Nup37, 1700018F24Rik, Ms4a4c, Kcnk15, Nme7, Defb40, Pla2g7, Zfp787, Fam168b, Vmn2r123, Dchs1, Or11h23, Pln, Lhfpl7, Slc12a6, Slfn3, Or12k5, Ptprj, Upk1a, Jaml, Exoc2, Corin, Emilin1,
Or10c1, Kdm4c, Ptk2b, Krtap19-3, Puf60, Pde6c, Socs5, Dhdds, Rnf135, C1galt1, Zfp14, Fbxo45, Vmn2r75, Prkg1, Mrgpra3, Mixl1, Gm773, Il2, Prrg1, Lifr, Gdpd5, Or51l4, Bax, Gga2, Mapt,
Adam6b, Sis, Tubb1, Vti1b, Or5p73, Pde4dip, Vmn1r80, Pdc, Brpf3, Gm10487, Sall2, Serpinb6a, Or2b28, Gm973, Rpl5, Mtmr7, Atxn3, Vmn2r79, Or51e2, Olfr100, Cmtm2b, Parp4, Dnajc14, Loricrin, Jup,
Ube2c, Rnase6, Ube2w, Tesmin, Pigx, Ankrd49, Dpysl3, Magee2, Vmn1r5, Mycbp, Ubtf, Utp15, Ppip5k1, Psd3, H4c8, Chrm5, Mxra8, Armcx2, Glycam1, Hdac9, Rpl15, Krtap6-1, Tas2r109, Clcn7, Zfp229,
Axdnd1, Tmco5a, Plac9, Defa43, Dus1l, Omg, Or6c75, Gabarapl2, Camk2a, Ddx42, Ivns1abp, Fezf1, Washc2, Or8g17, Sox3, Daglb, Or4c109, Rhox2c, Heca, Wwc2, Nsmce3, Tas2r129, Arpp21, Or10al2, Mfn1,
Gale, Gpr173, Or6d13, Or12e8, Acp1, Csgalnact1, Or11g25, Aqp1, Defb45, Muc2, Or5p50, Kdsr, Mdfic2, Vmn2r23, Aurka, Or5an9, Usp29, Cfap68, Zbtb44, Galm, Klrb1c, Brk1, Vmn1r13, Or52h9, Or51v8,
Enpp3, Uck1, Smpd1, Mat2b, Slx, Or4c115, Nuak1, Dalrd3, Ier3ip1, Ndufaf3, Marchf8, Pus10, Arhgap1, Myoz3, Nr0b2, Or2y6, Pdxdc1, Gigyf2, Arl2bp, Trim54, Bfar, Zfx, Esp36, Plxdc2, Dnajc5,
Ssb, Or4c11, Actl7a, Gm57858, Cpe, Or10d5, Vamp3, Cpq, Pla2g4c, Slitrk1, Satb1, Dennd5b, Serpinb1c, Abo, 1700018B08Rik, Nudt10, Nt5e, Scamp2, Reck, 1700011L22Rik, Or8b41, Ccdc141, Cnot7, Smarcd3, Usp33,
Hcls1, Tmem179b, Tmcc2, Xlr3b, Or8g51, Or2ah1, Hipk3, Mettl8, Or8b12i, Snx16, Myh3, Psg16, Klra9, Sytl3, Fra10ac1, Pa2g4, Zfp710, Pramel28, Or4c3d, Clec2g, Vmn1r31, Reep2, Vmn2r108, Stard5, 4930550C14Rik,
Gramd1c, Lgr4, Zfp715, Sgo2b, Ubl3, Irf2bp1, Vmn2r19, Osbpl3, Gtsf1, Aqp7, Trrap, Crbn, Zfhx4, Or4c15b, Or51t4, Vmn1r8, Pex6, Fbh1, Or1j14, Sumf1, Atp6ap1l, Ppp2r3d, Dis3l2, Ms4a7, Lypd9,
Abcb1a, Rims3, Hsd17b7, Dnaaf9, Nmnat1, Mppe1, Or6c209, Btbd3, Hgsnat, Cfl2, Ryr3, Ddx1, Kctd16, BC096441, 1700020A23Rik, Fam169b, Or4d2b, Atp6v0e2, Spred2, Or12d13, Bpifc, Ppm1l, Nnat, Mpp7, Or8h10,
Rad21, Spata7, Ift56, Slc44a1, Pax3, Siglece, Cyp3a41a, Plekhb1, Mecom, Cd200r3, Il13ra2, Idh1, Ppara, Prr14, Aqp9, Csf2rb, Rptor, Isg15, Tanc1, Asb15, Or5bh3, Nnmt, Rb1cc1, Tiam2, Myo18a,
Lingo4, Or14a258, Cylc1, Cyp27a1, Ccar1, Rhox2b, Bcl3, Or10ag60, Sp9, Acox3, Trib2, Zscan4b, Cntnap2, Trnt1, Exosc9, Itpkc, Cfap161, Dlgap1, Or4d10, Nlrp4f, Cndp1, Sost, Or5ac21, Flywch2, Rbm6,
Or4a73, Gm11545, Or52m2, Ncdn, Wdr25, Or5m10, Npnt, Tmem65, Adam26a, Rhox2f, Vmn1r23, Or1j16, Prr13, Pofut4, Zfp280c, Gulp1, Sycp2, Tsc22d1, Bsph2, Wdr12, Zfand5, Or5p58, Or8g30, Gm4884, Lmo4,
Ap2a1, Vmn1r17, E2f3, Gabra2, Hivep3, Trappc9, Fgfr4, Iqcj, Crhr1, Akt3, Akt1s1, Pcmtd2, Ipcef1, Chst4, Or4c111, Pde12, Fhip2b, St14, Glis1, Pgm2, Hoxb8, Swsap1, Ifna9, Scd4, Ppp3r1,
Zfp518a, Vmn1r16, Ca2, Calm5, Itgb3bp, Slc35a2, Or8b3, Pcdhb19, Nhsl1, Or4k36, Nrxn1, Ankrd40, Acss3, Sh3bgrl2, Cd28, Tmed10, Casp4, Mmp19, Or6c66, Ceacam14, Kctd8, B230219D22Rik, Or6c217, Or13n4, Zc3h12a,
Kat14, Tmem80, Slc15a5, Gyg1, Glod5, Atp2a1, Scai, Meikin, Nup210l, BC085271, Limk2, Tbc1d10c, Dydc2, Lingo2, Ctsg, Il17f, Doc2a, Zfp553, Or8k32, Slc6a18, Adam29, Pate7, Zfp729a, Taf9b, Cd69,
Rarb, Prkce, Tm4sf1, Zfp281, Gcnt3, Shf, Zfp738, Itga7, Cask, Vmn1r76, Cd300lg, Tle1, Smg8, P3h4, Epcam, Cdc42bpa, Lrg1, Or8d1, Vegfa, Spry1, Slc18b1, Svep1, Gmeb2, Zfp560, Sgf29,
Pfkfb2, Cdh8, Or5ac25, Or2y3, Zswim4, Itih1, Wdr17, Arel1, Stx1a, Sult2a1, Aadac, Kcnh8, Cyp2r1, Fbxw14, 2200002J24Rik, Tmem236, BC014805, Abcg1, Or1e26, Or6c38, C3, 9130008F23Rik, Qars1, Pprc1, Bcl2l12,
Skint2, Ppp2r5e, Hdac2, Srsf12, Mrpl58, Prl2b1, Psip1, Cysltr2, Cfap47, Atoh1, Or2i1, Shkbp1, Zscan4e, Kcna1, Ccdc54, 1700001F09Rik, Mkks, Bri3bp, Ywhaz, Or51l14, Or5ac20, Klrb1b, Zscan20, 4930480E11Rik, Galnt6,
Pskh1, Ryk, Osgep, Dhx57, Gata1, Lin7c, Tas2r104, Dsg1a, Sftpd, Bend3, Sprr2i, Spem2, Or6c216, CYPT10, Pdcd7, Gpr158, Dcun1d4, Igf1, Vmn2r66, Cdh9, Hmox2, Lama5, Peg3, Uevld, Igfn1,
Ankrd6, Ak8, Pcdha10, Pramex1, Vmn2r107, Sncg, Or8g20, Ckap5, Pdlim5, Exoc1, Eif2s3x, Pdlim4, Git2, Cul2, Or52e3, Zfp143, Abl1, Lmo2, Srd5a1, Lingo1, Shc1, Havcr1, Pfdn4, Map4k5, Irf4,
Ccdc160, Oas1b, SIGLEC5, Serpinb3b, Hmgcr, Cd177, Ogn, Smc1a, Adamts9, Gm382, Rcc1, Uts2b, Ugt2b37, Tusc3, Rad50, Ocel1, Prps1l1, Gpd1, Cbl, Dync1li1, Erg, Celf5, Ecm2, Slc1a4, Or8k24,
Or14c46, Casd1, Nrm, Myo10, Uckl1, Babam2, Gm10230, Or5g9, Xab2, Bcl2l1, Derl1, Ssbp1, Or5p55, Ghrhr, Rhox2e, Xlr3a, Il1f10, Myocd, Atp6v0c, F9, Trim75, Slc14a1, Dip2b, Dele1, Lage3,
Vmn2r93, Or8k35, Kctd5, Phf3, Cert1, Plscr1l1, E2f2, Fem1c, Amtn, Gpr65, Amy2b, Mrpl17, Hk1, Srsf1, Raly, Hycc1, Ablim1, Ccng2, Amy1, Or4c11b, Rfc4, Ruvbl2, Cat, Ddb2, Arrdc1,
Vmn2r70, Or6c203, Slc5a4b, Hnrnpa2b1, Aamp, Armcx1, Rhbdd2, Foxj3, Gnb5, Or56a4, Taok2, Clec4b2, Cmtm2a, Ruvbl1, Jazf1, Evx2, Chaf1b, Dsg1c, Vmn1r33, Rgs13, Vmn1r21, Slc5a6, Lman1, Swap70, Ugt2b35,
Or4f53, Fam177a, Bcl9, Rnf7, Wfikkn2, Gm3867, Ifna1, Dmd, Setd1a, Ppp1cb, Fam24b, Igf2, Gm6762, Fxr2, Sntg1, S100g, Sox30, Ky, Smc3, Or4k6, Hsh2d, H2-M1, Klhl25, Ccdc78, Cdh26,
Nucks1, Sox11, Nrap, Vmn1r35, Pwwp3b, Gcnt2, Cdc37, Rab15, Or10d5j, Btc, Mzt2, Gmnc, Slc30a10, Gucy2c, Xcl1, Zfp94, Txk, Or56b2j, Cdc50b, Pou5f2, Eeig1, Dlc1, Zfp202, Vmn2r99, Ctbp1,
Rad51, Chst8, Acsm3, Slc26a7, Pramel27, Hoatz, Krtap4-8, Rad51ap1, Rhox2d, Rsph3b, Nlrp4a, Dnajc19, Nelfa, Zfp142, Vmn2r74, Lcn11, Snapin, Magohb, Plk3, Tiprl, Ugt2b38, Cdk8, Ccdc33, Tgif1, Or13ae2,
Nlrp1b, Yars1, Arhgap24, Brca1, Hoxa4, Retnla, Slc22a19, Atic, Vmn1r83, Plpp6, Aldh1a1, Prrt1, Zfp352, Hoxa3, Galnt14, Rnase1, Thsd4, Gask1a, Ms4a4b, Surf4, Fgf22, Spef2, Gm6900, Vcam1, Vmn2r30,
Bsph1, LOC664987, Wapl, Uba5, Frem2, Ugcg, Gbp2, Sesn1, Daam1, Mvd, Or2n1e, Rspry1, Fam228a, Igsf3, Or4c11c, Tas2r107, Son, Tcf25, Pdia6, Slc60a1, Rfx3, Vmn2r72, Slc30a7, Tom1, Or8b1d,
Zdhhc12, Or10a2, Il15, Or5w16, Amigo1, Vcf2, H3c8, Or5m9b, Mmrn2, Or12d2, Tjp2, Ssty1, Serpinb9d, Man1a, Cntn3, Piga, Or5ae2, Cpb2, Or4d5, Gramd2b, Nsmf, Gart, Atp2b1, Megf11, Ccdc47,
Myl2, 4921536K21Rik, Aldoa, Zfp935, Taf6, Cd209b, Cul9, Atp10b, Or5t18, Rnf122, Pramel12, Bod1l, Cybrd1, Gal3st4, BC021614, Capza1, Mroh1, Or5ak22, 1810024B03Rik, Itgam, Tmc5, Gm14744, Bmyc, Camta1, Capza3,
Mettl21e, Cutc, Mrnip, Cdh2, Cgnl1, Clasp2, Stox2, Phlda1, Msto1, Lrrc49, Fabp4, Afm, Scpppq1, Hcar2, Maf1, Lmbr1, Kl, Trim44, Acsl4, Tex50, Zfp53, Vmn1r235, Piwil1, Vmn2r60, Kit,
Gm1993, Gm6878, Stk11ip, Pgap6, Gabra5, Or2f1b, AW551984, Net1, Polg2, Uqcc1, Vmn2r16, Gm16405, Scml4, Klc1, Tlr6, Clcn1, Or8g19, Zfp456, Ubn2, Tsg101, Dhtkd1, Zfp708, Ift70a2, Fam243, Or8b1,
Lefty1, Dlg4, Insig2, Arhgap18, Or4a39, Dnpep, Kcnt1, Taar8b, Bnc2, Adam1a, Shh, Tgif2lx2, Tent4b, Btf3, Spcs1, Manea, Gpm6a, Fam185a, Tlcd2, Ctnna2, Golt1a, Or51b6b, Vmn2r67, Fbxl3, Tpst1,
Or4c121, Kcnk13, Or5a1, Or51a43, Marf1, Spint4, Rad51b, Itm2a, Or7g33, 1700030K09Rik, Aldh18a1, Hoxc8, Zscan4c, Lacc1, Izumo4, Nt5m, Atg4c, Vmn1r12, Cmss1, Fdps, Sva, Or8g55, Krt2, Or7g20, Gsto2,
AW112010, Brd2, Clp1, Klrc2, Eya3, Gm5169, Or1j10, Pin4, Or4c29, Or5m13b, Hyal4, Or1n2, Or5i1, Zfp46, Or4c12, Dcaf4, Lrrc8a, Pcdh8, Tex16, Gm16430, Fnd3c2, Oxct1, Mpzl2, Huwe1, Tmem198b,
Tas2r116, Hnrnpab, Pcdhb5, Or2ag20, Dennd1b, Tbc1d17, Cpox, Gda, Lelp1, Or7a37, Ank1, Gm4922, H2-M11, Alad, Vmn1r14, Zfp960, Pde1c, Aldh1a3, Strada, Pet100, Gpx1, Bcl2a1d, Rnase2a, Or5m3, Bag4,
Tff1, Scg5, Hoxc5, Klf14, Emc7, Vmn2r106, Lce1g, Yaf2, Zfp60, Nsg2, Ndufaf4, Zc3h11a, Lrrc40, Or7g31, Actr8, Srsf7, Casr, B3gnt8, Zfp654, Tusc1, Aspscr1, Gtf2ird1, Serpinb7, Aplnr, Camk2n2,
Cdk11b, Mrpl50, Rusc1, Tnfrsf11b, Clec5a, Smc2, Lrrc41, Slxl1, Or1j21, Hps3, Fmnl1, Nup205, Adam7, Fam227a, Btd, Spidr, Cyp2c54, Or8g36, Mpped2, LTO1, Eaf2, Rps9, Eloc, Mettl15, Slc45a1,
E2f4, Uqcrc1, Dmtf1, Crlf3, Tcf7l2, S100a7l2, A3galt2, Slc26a4, Rhox8, Galnt1, Or5w1b, Or8g4, Oser1, Gsta3, Rnf150, Or13a28, Etl4, Btbd18, Vmn1r41, Pus7, Stab1, Vmn1r194, Grm5, Ccdc77, Lcmt1,
Cep85l, Or7d9, Sprr2a2, Coq8a, Or14j6, Prl3c1, Or5m8, Sdf2, Or5an11, Atp10d, DUSP13, Rtl6, Or4c123, Slc66a2, Otud4, Mtarc2, Immt, Zfp521, Gbp2b, Gsta4, Ugt3a2, Cttnbp2, Egf, Unc5d, Snx30,
Vmn1r29, Or2h1, Qki, Il22ra2, Fgb, St3gal6, Pcdh18, Trmo, Vmn2r113, Ms4a6b, Rlig1, 1700102P08Rik, Nlrx1, Or5m9, Or6c204, Snrpn, Trp63, Rhox13, Gnrhr, Ifi27, Tex15, Mcm3ap, Tmem63b, Pde8b, H2-M10.4,
Or4b13, Dynlt3, Vmn1r2, Tyw5, Txnrd1, Sun2, Nrn1, Nanos2, Cyp3a44, L2hgdh, Drp2, Kdm5d, AB124611, Hycc2, Hnrnpf, Or2d3, Gm5114, Kcnb2, Fads2b, Mtnr1a, Or4c118, Cfap77, Vmn1r40, Lce1b, Pdlim7,
Or10d4, Acat3, Or8b9, A4galt, Rap2c, Or5an1c, AB056442, Mb21d2, Ca1, 4933411K16Rik, Abcc2, Vmn1r7, Atp5mc1, Gm381, Slc9a1, Or10ag58, Ttll11, Ccdc81, Rack1, Nedd4l, Tgif2lx1, Or10q1, Nr6a1, Tas2r134, Defb46,
Or8s5, Ca5a, Vmn1r220, Wipf1, Nhs, Vmn1r124, Txndc16, Mylk2, Krtap4-22, Aff3, Haghl, H2bc27, Ighmbp2, Or5k17, Slco1b2, Rarg, Slco6c1, Or4p18, Or10p1, Smc5, Hcfc1, Rbpjl, Efr3a, Gfm2, Mrgprb3,
Tigd2, Gpsm2, Pdcd5, Syn1, Osbpl11, Usp4, Sgpp2, Pate13, Rc3h2, Pcdhga3, Frmd4a, Sult1b1, Or1f12, Aldh7a1, Ptprg, Vmn1r28, Sphk1, Prickle2, Extl2, Apol7b, Grtp1, Or5c1, Bora, Tmem245, Mreg,
Usp17la, Tmed5, Pik3r4, Rbms1, Rps6ka5, Il12rb2, Or6c212, Scn8a, Wfdc13, Ctif, Cc2d2a, Aopep, Fgf5, Colgalt1, Edem2, Or14c45, Or5ak23, AU018091, Mmp28, Cav1, Ccdc34, Bahcc1, Spag17, Or9s18, Ap4b1,
Ampd2, Map7d2, Or4s2b, Ankrd22, Krtap21-1, BC003331, Gm4297, Gm5592, Ptcd3, Csrp2, Rfx2, Lrr1, Wsb1, Rp1, Cfap61, Macf1, Nr3c1, Vmn1r89, 2810459M11Rik, Arhgap19, Nop10, Ckap2l, Igbp1, Efcab7, Tbc1d32,
Fbxo30, Gm4925, Rhox2a, Septin11, Abca7, Vps54, Rsph3a, Stc1, Slc22a8, Rab23, Efcab14, Or2m12, Rep15, Or8b49, Tuba8, Ndufv1, Pcdhb18, Taco1, Or1i2, Cep85, Vac14, Or5be3, 3110001I22RIK, Prr27, Adtrp,
Rabggtb, Or5m11, Zfp37, Hoxb3, Efl1, Shfl, Psmd9, LOC100040022, Pnliprp1, Kir3dl1, Btbd8, Uhrf2, Fap, Amfr, Wars1, Nfe2l1, Or8g2b, Or4c122, Rab44, Krtap20-2, Pcdha5, Gm6121, Hp, Tex14, Ckmt1,
Runx2, Slc52a3, Gdap1, Nolc1, Smpx, Vmo1, Ndufb3, Ssh2, Slc17a9, Unc5a, Gpc5, Or5p56, P2ry4, Ate1, Glrx, Jak2, Cdc25b, Hdlbp, Scn9a, Hprt1, H2bc12, Rhox2h, Tubb5, Fam177a2, Parp11,
Ifnar1, Krt25, Rars2, Rbfa, Ptcd2, Hexb, Xlr3c, Gcnt1, Vmn2r78, Clec14a, Txndc11, Rnasek, Pigyl, Abi2, Or2m13, Rps29, Garre1, Styxl1, H2ac4, Sult2a2, Ndst3, Zzz3, Cass4, Tob1, Tox4
